GO term: para-aminobenzoyl-glutamate hydrolase activity
Species: Homo sapiens
Database: Gene Ontology annotations
Description: Catalysis of the reaction: para-aminobenzoyl-glutamate + H2O = para-aminobenzoate + L-glutamate.
Identifier: GO:0071713
Parent terms: is a hydrolase activity, acting on carbon-nitrogen (but not peptide) bonds, in linear amides
Aspect: molecular function
Evidence codes: IBA biological aspect of ancestor

Shown not to apply (1):
- PM20D2 (peptidase M20 domain containing 2): enables, IBA
